Organism: Aspergillus nidulans FGSC A4
Source: Gene Ontology annotations
Aspect: molecular function
Evidence codes: IBA biological aspect of ancestor; IEA electronic annotation

Genes annotated directly (1):
- ANIA_00958 (MIF domain protein): enables, IBA; IEA

GO term: phenylpyruvate tautomerase activity
Catalysis of the reaction: keto-phenylpyruvate = enol-phenylpyruvate.
Identifier: GO:0050178
Synonyms: phenylpyruvate keto--enol tautomerase activity; phenylpyruvate keto-enol-isomerase activity; phenylpyruvic keto--enol isomerase activity
Parent terms: is a intramolecular oxidoreductase activity, interconverting keto- and enol-groups
